SEPTIN2 (Homo sapiens): relations recorded in curated interaction databases

SEPTIN2 interacts with AAGAB (IntAct) [PMID 28877994]; AAK1 (IntAct) [PMID 28877994]; AARSD1 (BioGRID) [PMID 26344197]; AASDHPPT (IntAct) [PMID 28877994]; ABLIM1 (IntAct) [PMID 28877994]; ACAA1 (IntAct) [PMID 28877994]; ACAP3 (BioGRID) [PMID 33961781]; ACAT1 (IntAct) [PMID 28877994]; ACIN1 (BioGRID) [PMID 22939629]; ACLY (IntAct) [PMID 28877994]; ACTC1 (IntAct) [PMID 28877994]; ACTG1 (IntAct) [PMID 28877994]; ACTL8 (IntAct) [PMID 28877994]; ACTN1 (IntAct) [PMID 28877994]; ACTN4 (IntAct) [PMID 28877994]; ACTR1A (IntAct) [PMID 28877994]; ACTR2 (IntAct) [PMID 28877994]; ACTR3 (IntAct) [PMID 28877994]; ADA (IntAct) [PMID 28877994]; ADARB1 (BioGRID) [PMID 32433965]; ADD1 (IntAct) [PMID 28877994]; ADD3 (IntAct) [PMID 28877994]; ADNP (BioGRID) [PMID 22939629]; ADRM1 (IntAct) [PMID 28877994]; AGO2 (IntAct) [PMID 28877994].
SEPTIN2 interacts with AGR2 (BioGRID) [PMID 30575818]; AHCY (IntAct) [PMID 28877994]; AHNAK (IntAct) [PMID 28877994]; AHSA1 (IntAct) [PMID 28877994]; AIMP1 (IntAct) [PMID 28877994]; AIMP2 (IntAct) [PMID 28877994]; AIPL1 (BioGRID) [PMID 33961781]; ALDOA (IntAct) [PMID 28877994]; ALPG (IntAct) [PMID 28877994]; ALPI (IntAct) [PMID 28877994]; AMFR (BioGRID) [PMID 32614325]; ANLN (IntAct/BioGRID) [PMID 26496610, 31586073]; ANXA2 (IntAct) [PMID 28877994]; ANXA7 (IntAct) [PMID 28877994]; AP1B1 (IntAct) [PMID 28877994]; AP1G1 (IntAct) [PMID 28877994]; AP1M1 (IntAct) [PMID 28877994]; AP1M2 (IntAct) [PMID 28877994]; AP2A1 (IntAct) [PMID 28877994]; AP2A2 (IntAct) [PMID 28877994]; AP2B1 (IntAct) [PMID 28877994]; AP2M1 (IntAct) [PMID 28877994]; APOBEC3F (IntAct) [PMID 28877994]; APOE (IntAct) [PMID 28877994]; APP (IntAct) [PMID 32814053].
SEPTIN2 interacts with ARF6 (IntAct) [PMID 17353931]; ARFGAP1 (IntAct) [PMID 28877994]; ARHGAP11A (BioGRID) [PMID 32203420]; ARMCX3 (BioGRID) [PMID 31536960]; ARPC1A (IntAct) [PMID 28877994]; ARPC1B (IntAct) [PMID 28877994]; ARPC2 (IntAct) [PMID 28877994]; ASH2L (IntAct) [PMID 28877994]; ASXL1 (BioGRID) [PMID 36180891]; ATP1A1 (IntAct) [PMID 28877994]; ATP1B3 (IntAct) [PMID 28877994]; ATP6AP1 (IntAct) [PMID 28877994]; ATP6V0A1 (IntAct) [PMID 28877994]; ATP6V0D1 (IntAct) [PMID 28877994]; ATP6V0D2 (IntAct/BioGRID) [PMID 32296183]; ATP6V1A (IntAct) [PMID 28877994]; ATP6V1C1 (IntAct) [PMID 28877994]; ATXN2L (IntAct) [PMID 28877994]; AURKA (IntAct) [PMID 28877994]; BAG5 (IntAct) [PMID 28877994]; BAP1 (BioGRID) [PMID 35446349]; BASP1 (IntAct) [PMID 28877994]; BAZ2B (IntAct/BioGRID) [PMID 32296183]; BIN1 (IntAct) [PMID 28877994]; BIRC3 (BioGRID) [PMID 30948266].
SEPTIN2 interacts with BMP2K (IntAct) [PMID 28877994]; BOD1L1 (IntAct) [PMID 28877994]; BRCA1 (BioGRID) [PMID 26831064]; BST2 (IntAct) [PMID 28877994]; BUB3 (IntAct/BioGRID) [PMID 22939629, 28877994]; BZW1 (IntAct) [PMID 28877994]; C10orf88 (IntAct) [PMID 28877994]; C1QBP (IntAct) [PMID 28877994]; C1orf198 (IntAct) [PMID 28877994]; C1orf35 (IntAct) [PMID 28877994]; CADM1 (IntAct) [PMID 28877994]; CALCOCO1 (IntAct) [PMID 28877994]; CALCOCO2 (IntAct) [PMID 28877994]; CALD1 (IntAct) [PMID 28877994]; CALR (IntAct) [PMID 28877994]; CAPRIN1 (IntAct) [PMID 28877994]; CAPZA1 (IntAct) [PMID 28877994]; CAPZA2 (IntAct) [PMID 28877994]; CASK (IntAct) [PMID 28877994]; CCAR2 (IntAct) [PMID 28877994]; CCDC6 (BioGRID) [PMID 26344197]; CCNF (BioGRID) [PMID 36114006]; CCNY (IntAct) [PMID 28877994]; CCT3 (IntAct) [PMID 28877994]; CCT5 (IntAct) [PMID 28877994].
SEPTIN2 interacts with CCT6A (IntAct) [PMID 28877994]; CCT8 (IntAct) [PMID 28877994]; CD274 (BioGRID) [PMID 32941674]; CD2AP (IntAct) [PMID 28877994]; CD55 (IntAct) [PMID 28877994]; CDC42 (BioGRID) [PMID 31478661, 31871319]; CDC42EP4 (IntAct/BioGRID) [PMID 26186194, 28514442, 33961781]; CDCA3 (IntAct) [PMID 28877994]; CDH1 (IntAct/BioGRID) [PMID 25468996, 28877994]; CEBPA (IntAct) [PMID 28877994]; CEP63 (IntAct) [PMID 35709258]; CFL1 (IntAct) [PMID 28877994]; CFTR (IntAct) [PMID 36012204]; CGN (IntAct) [PMID 28877994]; CHMP4B (IntAct) [PMID 28877994]; CHORDC1 (IntAct) [PMID 28877994]; CIAO1 (IntAct) [PMID 28877994]; CIAPIN1 (IntAct) [PMID 28877994]; CKAP4 (IntAct) [PMID 28877994]; CKB (IntAct) [PMID 28877994]; CLDND1 (IntAct) [PMID 28877994]; CLINT1 (IntAct) [PMID 28877994]; CLNS1A (IntAct) [PMID 28877994]; CLTA (IntAct) [PMID 28877994]; CLTB (IntAct) [PMID 28877994].
SEPTIN2 interacts with CLTC (IntAct) [PMID 28877994]; CLU (IntAct) [PMID 28877994]; CMAS (IntAct) [PMID 28877994]; CNBP (BioGRID) [PMID 35831314]; CNN2 (IntAct) [PMID 28877994]; CNN3 (IntAct) [PMID 28877994]; CNP (IntAct) [PMID 28877994]; CNTN4 (IntAct) [PMID 28877994]; COBL (IntAct) [PMID 28877994]; COBLL1 (IntAct) [PMID 28877994]; COG4 (IntAct/BioGRID) [PMID 21900206]; COPA (BioGRID) [PMID 22863883]; COPB2 (BioGRID) [PMID 35271311]; COPE (BioGRID) [PMID 22863883, 35271311]; COPG1 (IntAct) [PMID 28877994]; COPS2 (BioGRID) [PMID 22939629]; COPS3 (IntAct) [PMID 28877994]; COPS4 (IntAct) [PMID 28877994]; CORO1B (IntAct) [PMID 28877994]; CORO1C (IntAct) [PMID 28877994]; CPNE1 (IntAct) [PMID 28877994]; CPSF3 (IntAct) [PMID 28877994]; CPVL (BioGRID) [PMID 35271311]; CRACD (IntAct) [PMID 28877994]; CRAMP1 (IntAct) [PMID 21900206].
SEPTIN2 interacts with CRKL (IntAct) [PMID 28877994]; CSNK1A1 (IntAct) [PMID 28877994]; CSNK1D (IntAct) [PMID 28877994]; CSNK1G3 (IntAct) [PMID 28877994]; CSNK2A1 (IntAct/BioGRID) [PMID 22113938, 28877994]; CTNNA1 (IntAct/BioGRID) [PMID 28877994, 37381005]; CTNNB1 (IntAct) [PMID 28877994]; CTNND1 (IntAct) [PMID 28877994]; CTTN (IntAct) [PMID 28877994]; CUL4B (BioGRID) [PMID 35831314]; CXADR (IntAct) [PMID 28877994]; CXXC1 (IntAct) [PMID 28877994]; CYLD (BioGRID) [PMID 31067453]; DAB2 (IntAct) [PMID 28877994]; DAZAP2 (IntAct/BioGRID/HPRD) [PMID 16189514]; DBN1 (IntAct) [PMID 28877994]; DCAF15 (BioGRID) [PMID 31452512]; DCAF7 (IntAct) [PMID 28877994]; DCP1A (IntAct) [PMID 28877994]; DCP1B (IntAct) [PMID 28877994]; DCUN1D3 (IntAct) [PMID 28877994]; DDB2 (BioGRID) [PMID 22863883]; DDX1 (IntAct) [PMID 28877994]; DDX17 (IntAct) [PMID 28877994]; DDX20 (IntAct) [PMID 28877994].
SEPTIN2 interacts with DDX21 (IntAct) [PMID 28877994]; DDX3X (IntAct) [PMID 28877994]; DDX41 (IntAct) [PMID 28877994]; DDX42 (IntAct) [PMID 28877994]; DDX5 (IntAct) [PMID 28877994]; DDX6 (IntAct) [PMID 28877994]; DENND1A (IntAct) [PMID 28877994]; DHCR7 (IntAct) [PMID 28877994]; DHPS (IntAct) [PMID 28877994]; DHX15 (IntAct) [PMID 28877994]; DICER1 (IntAct) [PMID 28877994]; DLD (IntAct/BioGRID) [PMID 29128334]; DLG1 (IntAct) [PMID 28877994]; DLST (IntAct) [PMID 28877994]; DNAJA1 (IntAct) [PMID 28877994]; DNAJA2 (IntAct) [PMID 28877994]; DNAJA3 (IntAct) [PMID 28877994]; DNAJB1 (IntAct) [PMID 28877994]; DNAJB11 (IntAct) [PMID 28877994]; DNAJB12 (IntAct) [PMID 28877994]; DNAJB2 (IntAct) [PMID 28877994]; DNAJC3 (BioGRID) [PMID 35831314]; DNMBP (IntAct) [PMID 28877994]; DPP4 (IntAct) [PMID 28877994]; DRG1 (IntAct) [PMID 28877994].
SEPTIN2 interacts with DSCAM (IntAct) [PMID 35914814]; DSG2 (IntAct) [PMID 28877994]; DSP (IntAct) [PMID 28877994]; DYNLRB1 (BioGRID) [PMID 22939629]; ECT2 (BioGRID) [PMID 31586073]; EDC3 (IntAct) [PMID 28877994]; EDC4 (IntAct) [PMID 28877994]; EEF1A1 (IntAct/BioGRID) [PMID 22939629, 28877994]; EEF1D (IntAct) [PMID 28877994]; EEF1G (IntAct) [PMID 28877994]; EEF2 (IntAct) [PMID 28877994]; EHD1 (IntAct) [PMID 28877994]; EIF2S1 (IntAct) [PMID 28877994]; EIF3A (IntAct) [PMID 28877994]; EIF3B (IntAct) [PMID 28877994]; EIF3D (IntAct) [PMID 28877994]; EIF3G (IntAct) [PMID 28877994]; EIF3H (IntAct) [PMID 28877994]; EIF3I (IntAct) [PMID 28877994]; EIF3J (IntAct) [PMID 28877994]; EIF3M (IntAct) [PMID 28877994]; EIF4A1 (IntAct) [PMID 28877994]; EIF4A3 (IntAct) [PMID 28877994]; EIF4B (IntAct) [PMID 28877994]; EIF4ENIF1 (IntAct) [PMID 28877994].
SEPTIN2 interacts with ELAVL1 (IntAct) [PMID 28877994]; EMD (IntAct) [PMID 28877994]; EML4 (IntAct) [PMID 28877994]; EMP2 (IntAct) [PMID 28877994]; EP300 (BioGRID) [PMID 30110629, 33742100]; EPB41L1 (IntAct) [PMID 28877994]; EPB41L2 (IntAct) [PMID 28877994]; EPB41L5 (IntAct) [PMID 28877994]; EPCAM (IntAct) [PMID 28877994]; EPN1 (IntAct) [PMID 28877994]; EPN3 (IntAct) [PMID 28877994]; EPRS1 (IntAct) [PMID 28877994]; EPS15 (IntAct) [PMID 28877994]; EPS15L1 (IntAct) [PMID 28877994]; EPS8L2 (IntAct) [PMID 28877994]; EPSTI1 (IntAct) [PMID 28877994]; ERAL1 (IntAct) [PMID 28877994]; ERLIN1 (IntAct) [PMID 28877994]; ERLIN2 (IntAct) [PMID 28877994]; ERP44 (IntAct) [PMID 28877994]; ESR1 (BioGRID) [PMID 20348541]; ESR2 (BioGRID) [PMID 29509190]; EXOC3 (HPRD) [PMID 9655500]; EXOC4 (HPRD) [PMID 9655500, 12544826]; EXOC7 (HPRD) [PMID 12544826].
SEPTIN2 interacts with EXOSC7 (IntAct) [PMID 28877994]; EXOSC8 (IntAct) [PMID 28877994]; EZH2 (IntAct/BioGRID) [PMID 26496610, 36517590]; EZR (IntAct) [PMID 28877994]; FAM221A (IntAct) [PMID 28877994]; FARP1 (IntAct) [PMID 28877994]; FASN (IntAct) [PMID 28877994]; FBXO22 (IntAct) [PMID 28877994]; FCHO2 (IntAct) [PMID 28877994]; FDFT1 (IntAct) [PMID 28877994]; FGD5 (BioGRID) [PMID 33762435]; FH (IntAct) [PMID 28877994]; FLII (IntAct) [PMID 28877994]; FLNA (IntAct) [PMID 28877994]; FLOT1 (IntAct/BioGRID) [PMID 28877994, 34079125]; FLOT2 (IntAct) [PMID 28877994]; FMNL2 (IntAct) [PMID 28877994]; FMR1 (IntAct) [PMID 28877994]; FN1 (IntAct/BioGRID) [PMID 19738201]; FN3K (IntAct) [PMID 28877994]; FOLR1 (IntAct) [PMID 28877994]; FUS (IntAct) [PMID 28877994]; FXR1 (IntAct/BioGRID) [PMID 21653829, 28877994]; G3BP1 (IntAct) [PMID 28877994]; G3BP2 (IntAct) [PMID 28877994].
SEPTIN2 interacts with GAK (IntAct) [PMID 28877994]; GANAB (IntAct) [PMID 28877994]; GAPDH (IntAct) [PMID 28877994]; GBF1 (BioGRID) [PMID 31519766]; GDI2 (IntAct) [PMID 28877994]; GEMIN2 (IntAct) [PMID 28877994]; GEMIN4 (IntAct) [PMID 28877994]; GEMIN5 (IntAct) [PMID 28877994]; GEMIN8 (IntAct) [PMID 28877994]; GGH (IntAct) [PMID 28877994]; GH1 (IntAct) [PMID 17353931]; GIPC1 (IntAct) [PMID 28877994]; GJA1 (IntAct) [PMID 28877994]; GLDC (IntAct) [PMID 28877994]; GLG1 (IntAct) [PMID 28877994]; GLRX3 (IntAct) [PMID 28877994]; GNA11 (IntAct) [PMID 28877994]; GNA13 (IntAct) [PMID 28877994]; GNAI2 (IntAct) [PMID 28877994]; GNAI3 (IntAct) [PMID 28877994]; GNAQ (IntAct) [PMID 28877994]; GNAS (IntAct) [PMID 28877994]; GNB1 (IntAct) [PMID 28877994]; GNB2 (IntAct) [PMID 28877994]; GNPDA1 (IntAct) [PMID 28877994].
SEPTIN2 interacts with GPC1 (IntAct) [PMID 28877994]; GPC3 (IntAct) [PMID 28877994]; GPRC5A (IntAct) [PMID 28877994]; GPRC5C (IntAct) [PMID 28877994]; GSN (IntAct) [PMID 28877994]; GTF2I (IntAct) [PMID 28877994]; GTF3C1 (BioGRID) [PMID 22939629]; GULP1 (IntAct) [PMID 28877994]; H1-2 (IntAct) [PMID 28877994]; H1-5 (IntAct) [PMID 28877994]; HADHA (IntAct) [PMID 28877994]; HADHB (IntAct/BioGRID) [PMID 28877994, 31536960]; HCFC1 (IntAct) [PMID 28877994]; HDLBP (IntAct) [PMID 28877994]; HELZ (IntAct) [PMID 28877994]; HIP1 (IntAct) [PMID 28877994]; HLA-A (IntAct) [PMID 28877994]; HLA-B (IntAct) [PMID 17353931]; HMGCS1 (BioGRID) [PMID 35831314]; HNRNPA0 (IntAct) [PMID 28877994]; HNRNPA1 (IntAct) [PMID 28877994]; HNRNPA2B1 (IntAct) [PMID 28877994]; HNRNPA3 (IntAct) [PMID 28877994]; HNRNPAB (IntAct) [PMID 28877994]; HNRNPC (IntAct) [PMID 28877994].
SEPTIN2 interacts with HNRNPD (IntAct) [PMID 28877994]; HNRNPDL (IntAct) [PMID 28877994]; HNRNPF (IntAct) [PMID 28877994]; HNRNPH3 (IntAct) [PMID 28877994]; HNRNPK (IntAct/BioGRID) [PMID 26344197, 28877994]; HNRNPL (IntAct) [PMID 28877994]; HNRNPM (IntAct/BioGRID) [PMID 22939629, 28877994]; HNRNPR (BioGRID) [PMID 35831314]; HNRNPU (BioGRID) [PMID 22939629]; HSD17B4 (IntAct) [PMID 28877994]; HSDL2 (IntAct) [PMID 28877994]; HSP90AA1 (IntAct) [PMID 28877994]; HSP90AB1 (IntAct) [PMID 28877994]; HSP90B1 (IntAct) [PMID 28877994]; HSPA1A (IntAct/BioGRID) [PMID 28877994, 32687490]; HSPA1B (IntAct/BioGRID) [PMID 28877994, 32687490]; HSPA5 (IntAct/BioGRID) [PMID 26496610, 28877994, 35271311]; HSPA7 (BioGRID) [PMID 32687490]; HSPA8 (IntAct) [PMID 28877994]; HSPA9 (IntAct) [PMID 28877994]; HSPBP1 (IntAct) [PMID 28877994]; HSPD1 (IntAct) [PMID 28877994]; HSPH1 (IntAct) [PMID 28877994]; HYCC1 (IntAct) [PMID 28877994]; IARS1 (IntAct) [PMID 28877994].
SEPTIN2 interacts with IDH1 (IntAct) [PMID 28877994]; IGF2BP1 (IntAct) [PMID 28877994]; IGF2BP2 (IntAct) [PMID 28877994]; IGF2BP3 (IntAct) [PMID 28877994]; IKBKE (IntAct) [PMID 17353931]; ILF2 (IntAct) [PMID 28877994]; INPP5A (IntAct) [PMID 28877994]; IQGAP1 (IntAct) [PMID 28877994]; IRGQ (BioGRID) [PMID 35831314]; ISG15 (BioGRID) [PMID 18305167]; ITM2B (IntAct) [PMID 28877994]; JMJD6 (IntAct/BioGRID) [PMID 24981860]; JPT2 (BioGRID) [PMID 21900206]; JUN (IntAct) [PMID 25609649]; JUND (IntAct) [PMID 20195357]; JUP (IntAct) [PMID 28877994]; KCNK3 (IntAct) [PMID 36012204]; KCTD3 (IntAct) [PMID 28877994]; KHDRBS1 (IntAct) [PMID 28877994]; KHSRP (IntAct) [PMID 28877994]; KIF5B (IntAct) [PMID 28877994]; KIN (IntAct) [PMID 28877994]; KLC2 (BioGRID) [PMID 22939629]; KPNA1 (IntAct) [PMID 28877994]; KPNA3 (IntAct) [PMID 28877994].
SEPTIN2 interacts with KPNB1 (IntAct) [PMID 28877994]; LACTB (IntAct) [PMID 28877994]; LAD1 (IntAct) [PMID 28877994]; LARP1 (IntAct) [PMID 28877994]; LASP1 (IntAct) [PMID 28877994]; LDHA (IntAct) [PMID 28877994]; LDHB (IntAct) [PMID 28877994]; LGALS8 (IntAct) [PMID 28877994]; LIMA1 (IntAct) [PMID 28877994]; LIMCH1 (IntAct) [PMID 28877994]; LMNA (IntAct) [PMID 28877994]; LMNB1 (IntAct) [PMID 28877994]; LMO7 (IntAct) [PMID 28877994]; LRPAP1 (IntAct) [PMID 28877994]; LRPPRC (IntAct) [PMID 28877994]; LRRC59 (IntAct) [PMID 28877994]; LRRK2 (IntAct) [PMID 31046837]; LSM11 (IntAct) [PMID 28877994]; LSM14A (IntAct) [PMID 28877994]; LUZP1 (IntAct) [PMID 28877994]; MALSU1 (IntAct) [PMID 28877994]; MAP4 (IntAct) [PMID 28877994]; MAP7D2 (IntAct) [PMID 28877994]; MAPK1 (IntAct) [PMID 28877994]; MAPK14 (IntAct) [PMID 28877994].
SEPTIN2 interacts with MAPT (IntAct) [PMID 35063084]; MARCKS (IntAct/BioGRID) [PMID 28877994, 34079125]; MARCKSL1 (IntAct) [PMID 28877994]; MATR3 (IntAct) [PMID 28877994]; MCC (IntAct) [PMID 17353931]; MCM3 (IntAct) [PMID 28877994]; MCM5 (IntAct) [PMID 28877994]; MDH1 (IntAct) [PMID 28877994]; MDH2 (IntAct) [PMID 28877994]; MED4 (IntAct) [PMID 28877994]; MFGE8 (IntAct) [PMID 28877994]; MICALL1 (IntAct) [PMID 28877994]; MISP (IntAct) [PMID 28877994]; MOB3C (BioGRID) [PMID 37536630]; MOCOS (IntAct) [PMID 28877994]; MOV10 (IntAct) [PMID 28877994]; MPRIP (IntAct) [PMID 28877994]; MRPL12 (IntAct/BioGRID) [PMID 28514442, 33961781]; MSI2 (IntAct) [PMID 28877994]; MTOR (IntAct/BioGRID) [PMID 21900206]; MTUS1 (IntAct) [PMID 28877994]; MTUS2 (IntAct) [PMID 28877994]; MVP (IntAct) [PMID 28877994]; MYH9 (IntAct) [PMID 28877994]; MYL1 (BioGRID) [PMID 22939629].
SEPTIN2 interacts with MYL12B (IntAct) [PMID 28877994]; MYL6 (IntAct) [PMID 28877994]; MYO18A (IntAct) [PMID 28877994]; MYO1B (IntAct) [PMID 28877994]; MYO1D (IntAct) [PMID 28877994]; MYO6 (IntAct) [PMID 28877994]; MYOF (IntAct) [PMID 28877994]; NAA40 (BioGRID) [PMID 33916271]; NACA (IntAct) [PMID 28877994]; NAGK (IntAct) [PMID 28877994]; NAP1L1 (IntAct) [PMID 28877994]; NAPA (IntAct) [PMID 28877994]; NAPG (IntAct) [PMID 28877994]; NCBP1 (IntAct) [PMID 28877994]; NCL (IntAct) [PMID 28877994]; NCSTN (BioGRID) [PMID 22939629]; NDE1 (IntAct) [PMID 28877994]; NDUFS2 (IntAct) [PMID 28877994]; NECAP1 (IntAct) [PMID 28877994]; NHERF2 (IntAct) [PMID 28877994]; NPM1 (IntAct) [PMID 28877994]; NPM3 (HPRD) [PMID 12388755, 15485874]; NSF (IntAct) [PMID 28877994]; NTRK1 (BioGRID) [PMID 25921289]; NUDC (IntAct) [PMID 28877994].
SEPTIN2 interacts with NUDCD1 (IntAct) [PMID 29021621]; NUFIP2 (IntAct) [PMID 28877994]; NUMB (IntAct) [PMID 28877994]; NUPR1 (BioGRID) [PMID 32780723]; NWD1 (IntAct) [PMID 28877994]; OAS1 (IntAct) [PMID 28877994]; OAT (IntAct) [PMID 28877994]; OCLN (IntAct) [PMID 28877994]; OCRL (IntAct) [PMID 28877994]; OGT (IntAct) [PMID 28877994]; OLA1 (IntAct) [PMID 28877994]; OSBPL8 (IntAct) [PMID 28877994]; OTUB1 (IntAct) [PMID 26752685]; P4HB (IntAct) [PMID 28877994]; PA2G4 (IntAct) [PMID 28877994]; PABPC1 (IntAct) [PMID 28877994]; PACSIN2 (IntAct) [PMID 28877994]; PAICS (IntAct) [PMID 28877994]; PAK2 (IntAct) [PMID 17353931]; PALM (IntAct) [PMID 28877994]; PALM2AKAP2 (IntAct) [PMID 28877994]; PALM3 (IntAct) [PMID 28877994]; PALS1 (IntAct) [PMID 28877994]; PATL1 (IntAct) [PMID 28877994]; PAWR (IntAct) [PMID 28877994].
SEPTIN2 interacts with PBXIP1 (IntAct) [PMID 28877994]; PCBP1 (IntAct/BioGRID) [PMID 28877994, 35102251]; PCBP2 (IntAct) [PMID 28877994]; PCNA (IntAct) [PMID 28877994]; PCYT1A (IntAct) [PMID 28877994]; PDHA1 (IntAct) [PMID 28877994]; PDLIM1 (IntAct) [PMID 28877994]; PDLIM2 (IntAct) [PMID 28877994]; PGD (IntAct) [PMID 28877994]; PGK1 (IntAct) [PMID 28877994]; PHB2 (IntAct) [PMID 28877994]; PHGDH (IntAct) [PMID 28877994]; PICALM (IntAct) [PMID 28877994]; PIK3C2A (IntAct) [PMID 28877994]; PIK3R1 (IntAct) [PMID 17024187]; PIK3R2 (HPRD) [PMID 17024187]; PLBD1 (IntAct) [PMID 28877994]; PLEKHA4 (BioGRID) [PMID 31091453]; PLEKHA7 (IntAct) [PMID 28877994]; PLEKHF2 (IntAct/BioGRID) [PMID 25416956]; PLEKHG3 (IntAct) [PMID 28877994]; PLIN3 (IntAct) [PMID 28877994]; PLS1 (IntAct) [PMID 28877994]; PLS3 (IntAct) [PMID 28877994]; PML (BioGRID) [PMID 34795231].
SEPTIN2 interacts with PNN (IntAct) [PMID 28877994]; POLDIP2 (IntAct) [PMID 28877994]; PON2 (IntAct) [PMID 28877994]; POTEE (IntAct) [PMID 28877994]; PPA1 (IntAct) [PMID 28877994]; PPL (IntAct) [PMID 28877994]; PPME1 (IntAct) [PMID 28877994]; PPP1CA (IntAct) [PMID 28877994]; PPP1CB (IntAct) [PMID 28877994]; PPP1R12A (IntAct) [PMID 28877994]; PPP1R9B (IntAct) [PMID 28877994]; PPP2CB (IntAct) [PMID 28877994]; PPP2R1A (IntAct) [PMID 28877994]; PRKACA (IntAct) [PMID 28877994]; PRKAG1 (IntAct) [PMID 28877994]; PRKN (BioGRID) [PMID 35256949, 35509820, 35987950]; PRMT1 (IntAct) [PMID 28877994]; PRMT5 (IntAct) [PMID 28877994]; PROCR (IntAct) [PMID 28877994]; PRPF3 (BioGRID) [PMID 22939629]; PRPF8 (BioGRID) [PMID 22939629]; PRPSAP2 (IntAct) [PMID 28877994]; PRSS8 (IntAct) [PMID 28877994]; PSMC5 (IntAct) [PMID 28877994]; PSMC6 (IntAct/BioGRID) [PMID 22939629, 28877994].
SEPTIN2 interacts with PSMD11 (IntAct) [PMID 28877994]; PSMD13 (IntAct) [PMID 28877994]; PSMD6 (IntAct) [PMID 28877994]; PSMD7 (IntAct) [PMID 28877994]; PTBP1 (IntAct) [PMID 28877994]; PTGES3L-AARSD1 (BioGRID) [PMID 26344197]; PURA (IntAct) [PMID 28877994]; PUS1 (BioGRID) [PMID 35831314]; QARS1 (IntAct) [PMID 28877994]; QPRT (IntAct) [PMID 28877994]; RAE1 (IntAct) [PMID 28877994]; RAI14 (IntAct) [PMID 28877994]; RALBP1 (IntAct/BioGRID) [PMID 28877994, 32203420]; RALY (IntAct) [PMID 28877994]; RAP1GDS1 (BioGRID) [PMID 35831314]; RARS1 (IntAct) [PMID 28877994]; RBBP5 (IntAct) [PMID 28877994]; RBM39 (BioGRID) [PMID 22939629]; RBM4 (IntAct) [PMID 28877994]; RCN1 (IntAct) [PMID 28877994]; RDX (IntAct) [PMID 28877994]; REPS1 (IntAct) [PMID 28877994]; RFC4 (IntAct) [PMID 28877994]; RGS3 (IntAct/BioGRID) [PMID 28514442, 33961781]; RHOB (BioGRID) [PMID 34079125].
SEPTIN2 interacts with RHOG (IntAct) [PMID 33513601]; RIGI (BioGRID) [PMID 32513696]; RNF31 (BioGRID) [PMID 28319114]; RNF40 (BioGRID) [PMID 26344197]; RNH1 (IntAct) [PMID 28877994]; RNPEP (BioGRID) [PMID 35271311]; RP2 (IntAct) [PMID 28877994]; RPL4 (IntAct) [PMID 28877994]; RPL5 (IntAct) [PMID 28877994]; RPL6 (IntAct) [PMID 28877994]; RPLP0 (IntAct) [PMID 28877994]; RPN1 (IntAct) [PMID 28877994]; RPRD1B (IntAct) [PMID 28877994]; RPSA (IntAct) [PMID 28877994]; RRBP1 (IntAct) [PMID 28877994]; RRP1B (IntAct) [PMID 20926688]; RSPRY1 (IntAct) [PMID 28877994]; RTF2 (IntAct) [PMID 28877994]; S100A4 (HPRD) [PMID 14531065]; SAFB (IntAct) [PMID 28877994]; SAP18 (BioGRID) [PMID 22939629]; SART1 (BioGRID) [PMID 22939629]; SCYL1 (IntAct/BioGRID) [PMID 32707033]; SDC4 (IntAct) [PMID 28877994]; SEC13 (IntAct) [PMID 28877994].
SEPTIN2 interacts with SEC23A (IntAct) [PMID 28877994]; SEC23B (IntAct) [PMID 28877994]; SEC24C (IntAct) [PMID 28877994]; SEH1L (IntAct) [PMID 28877994]; SEMA7A (IntAct) [PMID 28877994]; SEPHS1 (IntAct) [PMID 28877994]; SEPTIN1 (IntAct/BioGRID) [PMID 26186194, 28514442, 33961781]; SEPTIN10 (IntAct/BioGRID) [PMID 26344197, 28514442, 33961781, 34079125, 35271311]; SEPTIN11 (IntAct/BioGRID/HPRD) [PMID 15485874, 17353931, 22863883, 26344197, 28514442, 33961781 and 2 more]; SEPTIN12 (IntAct/BioGRID) [PMID 25588830, 26186194, 28514442, 33961781]; SEPTIN14 (IntAct/BioGRID) [PMID 17922164, 33961781]; SEPTIN3 (IntAct/BioGRID) [PMID 26186194, 28514442, 33961781, 35271311]; SEPTIN4 (IntAct/BioGRID/HPRD) [PMID 12544826, 28514442, 33961781]; SEPTIN5 (IntAct/DIP/BioGRID/HPRD) [PMID 9655500, 10321247, 18330356, 24722188, 25416956, 26344197 and 5 more]; SEPTIN6 (IntAct/DIP/BioGRID/HPRD) [PMID 12388755, 12544826, 16189514, 17229681, 17637674, 17803907 and 9 more]; SEPTIN7 (IntAct/DIP/BioGRID/HPRD) [PMID 9655500, 12388755, 15485874, 17353931, 17637674, 22863883 and 8 more]; SEPTIN8 (IntAct/BioGRID/HPRD) [PMID 15485874, 17353931, 26344197, 28514442, 33961781, 35271311 and 1 more]; SEPTIN9 (IntAct/BioGRID) [PMID 12388755, 19145258, 26344197, 28514442, 30975701, 33961781 and 3 more]; SERPINB1 (IntAct) [PMID 28877994]; SERPINH1 (IntAct) [PMID 28877994]; SET (IntAct) [PMID 28877994]; SETD1A (IntAct) [PMID 28877994]; SF1 (IntAct) [PMID 28877994]; SFPQ (IntAct) [PMID 28877994]; SFTA2 (IntAct/BioGRID) [PMID 28514442].
SEPTIN2 interacts with SGF29 (IntAct) [PMID 28877994]; SGK3 (IntAct/BioGRID) [PMID 32707033]; SGTA (IntAct) [PMID 28877994]; SH3GL1 (IntAct) [PMID 28877994]; SH3KBP1 (IntAct/BioGRID) [PMID 19531213, 25472714, 28877994]; SHKBP1 (IntAct) [PMID 28877994]; SIPA1L3 (IntAct) [PMID 28877994]; SLBP (IntAct) [PMID 28877994]; SLC2A1 (IntAct) [PMID 28877994]; SLC2A3 (IntAct) [PMID 28877994]; SLC3A2 (IntAct) [PMID 28877994]; SMARCA5 (BioGRID) [PMID 22939629]; SMN1 (IntAct) [PMID 28877994]; SMN2 (IntAct) [PMID 28877994]; SMPDL3B (IntAct) [PMID 28877994]; SMTN (IntAct) [PMID 28877994]; SNCA (BioGRID) [PMID 12695511]; SNRNP70 (IntAct) [PMID 28877994]; SNW1 (IntAct/BioGRID) [PMID 26344197, 28877994]; SNX24 (BioGRID) [PMID 22863883]; SNX9 (IntAct) [PMID 28877994]; SON (BioGRID) [PMID 22939629]; SORBS1 (IntAct) [PMID 28877994]; SORBS2 (IntAct) [PMID 28877994]; SORBS3 (IntAct) [PMID 28877994].
SEPTIN2 interacts with SORD (IntAct) [PMID 28877994]; SOX2 (BioGRID) [PMID 34732716]; SPECC1 (IntAct) [PMID 28877994]; SPECC1L (IntAct) [PMID 28877994]; SPINT1 (IntAct) [PMID 28877994]; SPTAN1 (IntAct) [PMID 28877994]; SPTBN1 (IntAct) [PMID 28877994]; SQSTM1 (IntAct) [PMID 28877994]; SRC (IntAct) [PMID 28877994]; SRRM2 (IntAct/BioGRID) [PMID 16159877, 22939629, 28877994]; SRRT (IntAct) [PMID 28877994]; SRSF10 (BioGRID) [PMID 22939629]; SRSF3 (BioGRID) [PMID 22939629]; SRSF5 (BioGRID) [PMID 22939629]; SRSF7 (BioGRID) [PMID 22939629]; SSB (IntAct) [PMID 28877994]; SSR1 (IntAct) [PMID 28877994]; STARD10 (IntAct) [PMID 28877994]; STAU1 (BioGRID) [PMID 36232890]; STIP1 (BioGRID) [PMID 33239621]; STK39 (BioGRID) [PMID 35831314]; STMN1 (IntAct/BioGRID) [PMID 21900206]; STOML2 (IntAct) [PMID 28877994]; STON2 (IntAct) [PMID 28877994]; STRAP (IntAct) [PMID 28877994].
SEPTIN2 interacts with STUB1 (IntAct) [PMID 28877994, 32814053]; STX1A (HPRD) [PMID 10321247]; STX3 (IntAct) [PMID 28877994]; SUGP1 (IntAct) [PMID 28877994]; SUGT1 (IntAct) [PMID 28877994]; SURF4 (BioGRID) [PMID 22939629]; SWSAP1 (IntAct) [PMID 31665741]; SYNCRIP (IntAct) [PMID 28877994]; SYNJ1 (IntAct) [PMID 28877994]; SYNPO (IntAct) [PMID 28877994]; TALDO1 (IntAct) [PMID 28877994]; TANK (BioGRID) [PMID 33961781]; TARDBP (IntAct) [PMID 28877994]; TBC1D2 (IntAct) [PMID 28877994]; TBC1D21 (IntAct/BioGRID) [PMID 32296183]; TBC1D4 (IntAct) [PMID 28877994]; TBL1XR1 (IntAct) [PMID 28877994]; TBL2 (IntAct) [PMID 28877994]; TCEA1 (IntAct) [PMID 28877994]; TCOF1 (IntAct) [PMID 28877994]; TEX101 (IntAct/BioGRID) [PMID 30097533]; TFB2M (BioGRID) [PMID 35831314]; TFG (IntAct) [PMID 28877994]; TFRC (IntAct) [PMID 28877994]; TGS1 (IntAct/BioGRID) [PMID 26496610].
SEPTIN2 interacts with THG1L (IntAct) [PMID 28877994]; THOC6 (IntAct) [PMID 28877994]; TIMM50 (IntAct) [PMID 28877994]; TIPARP (BioGRID) [PMID 35439318]; TJP1 (IntAct) [PMID 28877994]; TJP2 (IntAct) [PMID 28877994]; TJP3 (IntAct) [PMID 28877994]; TMEM43 (IntAct) [PMID 28877994]; TMOD1 (IntAct) [PMID 28877994]; TMOD3 (IntAct) [PMID 28877994]; TMPO (IntAct) [PMID 28877994]; TNKS1BP1 (IntAct) [PMID 28877994]; TNRC6A (IntAct) [PMID 28877994]; TNRC6B (IntAct) [PMID 28877994]; TOM1 (IntAct) [PMID 28877994]; TOMM40 (IntAct) [PMID 28877994]; TOR1A (IntAct) [PMID 32814053]; TPBG (BioGRID) [PMID 22939629]; TPM1 (IntAct) [PMID 28877994]; TPM2 (IntAct/BioGRID) [PMID 28514442]; TPR (BioGRID) [PMID 22939629]; TRA2A (BioGRID) [PMID 22939629]; TRA2B (BioGRID) [PMID 22939629]; TRIM14 (BioGRID) [PMID 29053956]; TRIM28 (IntAct) [PMID 28877994].
SEPTIN2 interacts with TRIM55 (BioGRID) [PMID 22939629]; TRIM67 (BioGRID) [PMID 36215168]; TRIOBP (IntAct) [PMID 28877994]; TRMT1 (BioGRID) [PMID 26344197]; TUBA1B (IntAct) [PMID 28877994]; TUBG1 (HPRD) [PMID 12544826]; TUFM (IntAct) [PMID 28877994]; TWF1 (IntAct) [PMID 28877994]; TWF2 (IntAct) [PMID 28877994]; U2AF1 (BioGRID) [PMID 22939629]; U2AF2 (BioGRID) [PMID 22939629]; UACA (IntAct) [PMID 28877994]; UBB (IntAct) [PMID 28877994]; UBE2O (BioGRID) [PMID 36273042]; UBE3A (BioGRID) [PMID 29511261]; UBL5 (IntAct/BioGRID) [PMID 32296183]; UBR7 (BioGRID) [PMID 29511261]; UBXN1 (IntAct) [PMID 28877994]; UNC45A (IntAct) [PMID 28877994]; USP5 (IntAct) [PMID 28877994]; USP7 (IntAct) [PMID 28877994]; UTP14A (BioGRID) [PMID 22939629]; VASN (BioGRID) [PMID 22939629]; VCL (IntAct) [PMID 28877994]; VCP (IntAct) [PMID 28877994].
SEPTIN2 interacts with VDAC1 (BioGRID) [PMID 31536960]; VDAC2 (BioGRID) [PMID 31536960]; VHL (IntAct) [PMID 17353931]; VIL1 (IntAct) [PMID 28877994]; VIRMA (BioGRID) [PMID 29507755]; VPS26A (IntAct) [PMID 28877994]; VPS33B (BioGRID) [PMID 29778605]; VPS37B (IntAct) [PMID 28877994]; VTA1 (IntAct) [PMID 28877994]; WDFY1 (BioGRID) [PMID 35271311]; WDR1 (IntAct) [PMID 28877994]; WDR18 (IntAct) [PMID 28877994]; WDR5 (IntAct/BioGRID) [PMID 28877994, 33022573]; WDR77 (IntAct) [PMID 28877994]; WDR82 (IntAct) [PMID 28877994]; XPO1 (BioGRID) [PMID 26673895]; XPO5 (BioGRID) [PMID 35831314]; XRCC1 (IntAct) [PMID 28877994]; XRCC5 (IntAct) [PMID 28877994]; XRCC6 (IntAct/BioGRID) [PMID 28877994, 30585729]; XRN1 (IntAct) [PMID 28877994]; XRN2 (IntAct) [PMID 28877994]; YAP1 (IntAct/BioGRID) [PMID 25796446, 28877994]; YBX1 (IntAct) [PMID 28877994]; YES1 (IntAct) [PMID 28877994].
SEPTIN2 interacts with YWHAE (IntAct) [PMID 28877994]; ZBED1 (IntAct) [PMID 28877994]; ZC3H18 (BioGRID) [PMID 22939629]; ZCCHC3 (IntAct) [PMID 28877994]; ZNF326 (BioGRID) [PMID 22939629]; ZNF703 (IntAct) [PMID 28877994]; ZRANB1 (BioGRID) [PMID 35944360].
SEPTIN2 is in a complex with SEPTIN11 (CORUM) [PMID 15485874]; SEPTIN7 (CORUM) [PMID 15485874]; SEPTIN8 (CORUM) [PMID 15485874]; SEPTIN9 (CORUM) [PMID 15485874].